polyamine transmembrane transporter activity
Schizosaccharomyces pombe, Gene Ontology annotations

Enables the transfer of polyamines, organic compounds containing two or more amino groups, from one side of a membrane to the other.

Identifier: GO:0015203
Parent terms: is a transmembrane transporter activity
Child terms with annotated genes: spermine transmembrane transporter activity (1); putrescine transmembrane transporter activity (3); spermidine transmembrane transporter activity (3)
Aspect: molecular function
Evidence codes: IBA biological aspect of ancestor

Genes annotated directly (2):
- cta5 (Ca(2+)/Mn(2+)-transporting P-type ATPase P5 type Cta5): enables, IBA
- SPOM_SPCC1672.11C (P-type ATPase P5 type): enables, IBA

Further genes annotated to more specific terms (4):
SPOM_SPAC869.03C, SPOM_SPBC23G7.13C, SPOM_SPBC409.08, SPOM_SPBPB8B6.02C
